MSC (musculin)
Homo sapiens, ChEA3 tissue library, endocrine glands

Content: genes co-expressed with the factor in samples of this tissue

Co-expressed genes (300):
TMEM200C, CHPF2, EFNB1, RGS4, OLFM1, AQP9, NTRK1, CLIP2, KIAA0930, LLGL1, ABCB8, KCTD17, COL6A1, SERPINH1, HEATR5A, SYDE1, HOXB4, PYGL, ANKRD13B, COL6A2, LGALS1, CHRD, PCDHGC4, PCDHB8, ITGA5,
DUSP15, RP11-20I23.1, CTSL, LIPF, OLFM2, PLCB3, ADORA3, PCDHB14, ATP10A, GPC1, PI15, ADGRG6, EMILIN1, DIXDC1, EHD2, CDH23, SRPX, TOPORSLP, NFASC, FAM216B, HOXB6, ARF6, ARMC12, HOXC5, LPCAT1,
CSF1, TPM4, BAALC, CALU, GALNT5, SHC3, CDKN2C, ADAMTS2, UBE3C, COLGALT1, RSPO3, CSDC2, PCDHGB4, ZNF503, DCAF8L1, JAM3, GDF7, HINT3, PRUNE2, ASPDH, ZNF469, ARL2-SNX15, SYNPO, RNPEPL1, ADGRB1,
MMP14, ATP11C, VEGFD, EPHB4, SLC35F6, EPDR1, MS4A14, APLN, MID1IP1, LRRC4B, MAGEB16, PKN1, ADCY3, CLUH, RTP4, PTPRN, PKD2, PLXDC2, CALD1, HGF, SLC6A17, SMIM43, TRPA1, GNPTAB, R3HDM2P1,
CYP1B1, SETP5, ARHGEF40, CSNK1G2, POLG, ZNF775, SP5, KAZALD1, THBS2, SLFN5, PPP1R3G, LCNL1, AHNAK2, MOGS, VCAN, SAMD14, CAMK1, DPP9, SMURF2, GLRB, HPS6, C1orf74, PDXP, HS3ST4, CTIF,
NXPH1, XYLT2, SEMA3A, SPPL2B, TRIB2, RP11-295K3.1, SREBF1, LZTR1, ENPP2, TDRD15, FBLIM1, CNN1, TIMP4, INTS6P1, IL13RA1, FAM43B, CPLX2, CD99L2, TMEM196, ANKIB1, TRIM47, RP11-345J4.3, AK5, DPYSL2, FASTKD4,
FSD2, PAQR4, PTH1R, EMP3, ABCF3, TAGLN, MVP, PML, TNFRSF1A, PIK3R5, CXCL12, SYN2, SPIRE1, RPL12P40, INA, EXOC5, SPATS1, A4GALT, HOXA10, TMTC1, PIK3R2, TRPM2, HSPB7, NR2F2, SEC23A,
ATP2B3, MC4R, TEAD2, GPI, SCUBE2, RCN3, RTEL1, ADCY5, SERPINB3, SIRPA, PLXNB3, INSRR, USP35, EEIG2, UBE2H, C1R, HES7, ATP8B2, FHL5, ABR, REPIN1, CTC1, TMEM170B, WAS, AGAP2,
H2AC4, ABHD8, ARHGAP21, MAN2A1, EFEMP1, ADAMTSL2, SLC52A2, RP11-339A11.1, H3C8, CH17-385C13.2, UNC5A, RIPOR1, PTGDS, GPC6, RP11-196G11.1, CENPB, KIF26A, ENOX2, RCOR2, PGK1, FIBIN, TRIM35, ZSCAN21, ABCC3, C1QTNF1,
SCAND3, ADAM12, CDK5R2, DIRAS1, AADAC, UNC13A, AC037459.4, MBOAT7, ANO8, SPTBN2, PCDH10, BRSK1, MOXD1, FOXK1, TRIM62, PDZRN3, SORBS3, TDO2, CH507-42P11.1, RTN4RL1, LHFPL4, CCN4, GAL3ST2, BATF2, LDAF1,
FCGR2A, AP3B2, SLED1, PPP1R14BP2, RTN4, TBC1D16, GNA12, RIN3, LPAR1, FAM177B, DAQB-331I12.15, ZNF385B, MSNP1, ACSL4, AC007559.1, MMP2, MMP23B, RP5-837I24.1, SDF4, AC097533.1, ESYT1, MAP2K2, CPTP, CALY, SNHG32,
RP4-559A3.7, PCDHB10, PRORP, GNAO1, NCKAP5L, KB-1183D5.16, MPZL1, ACTN1, ITGB5, RPL3, PPP1R26P1, DACT2, PAICSP4, HAPLN2, LIPA, EIF4A2, QSOX1, NF2, EXD2, LRFN5, GFRA1, RAB31, FAP, SIAE, LRRC4
